Infectious pancreatic necrosis virus - Jasper: curated Gene Ontology annotations
Source: UniProt-GOA
Evidence codes: IDA direct assay

viral genome replication (biological process, GO:0019079)
- VP1 (RNA-directed RNA polymerase): involved in, IDA PMID:21731487
